extra linker cells
Caenorhabditis elegans, WormBase phenotype annotations

Animals produce an excess number of linker cells compared to controls.

Identifier: WBPhenotype:0002189
Synonyms: excess linker cells
Parent terms: is a male gonad development variant; is a cell number increased

Genes whose perturbation gives this phenotype (6):
- mig-5 (Segment polarity protein dishevelled homolog mig-5): (allele) WBPaper00028396
- pop-1 (Protein pop-1): (allele) WBPaper00005116; (RNAi) WBPaper00005116
- dsh-2 (DiSHevelled related): (allele) WBPaper00025200
- W10C8.17 (ncRNA): (RNAi) WBPaper00005116
- wrm-1 (Armadillo repeat-containing protein wrm-1): (RNAi) WBPaper00005116
- lin-17 (Frizzled-4): (RNAi) WBPaper00005116
